Organism: Mus musculus
Source: miEAA, miRPathDB GO Cellular component mature

microRNAs (1):
mmu-miR-3078-5p

microRNA set: nuclear transcription factor complex
